Organism: Mus musculus
Source: miEAA, miRWalk GO mature

microRNAs (15):
mmu-miR-124-3p, mmu-miR-146a-5p, mmu-miR-17-5p, mmu-miR-181a-5p, mmu-miR-1a-3p, mmu-miR-223-3p, mmu-miR-24-3p, mmu-miR-26a-5p, mmu-miR-27b-3p, mmu-miR-30e-5p, mmu-miR-324-3p, mmu-miR-34a-5p, mmu-miR-425-5p, mmu-miR-758-3p, mmu-miR-7b-5p

microRNA set: GO0060045 positive regulation of cardiac muscle cell proliferation
